Organism: Arabidopsis thaliana
Source: Gene Ontology annotations
Aspect: biological process
Evidence codes: IBA biological aspect of ancestor; IEA electronic annotation; IMP mutant phenotype

Genes annotated directly (6):
- ATPD (F-type H+-transporting ATPase subunit delta): acts upstream of or within, IMP PMID:12970486 | involved in, IBA
- ATPC1 (ATPase, F1 complex, gamma subunit protein): acts upstream of or within, IMP PMID:14576160
- TROL (thylakoid rhodanese-like protein): acts upstream of or within, IMP PMID:19682289 | involved in, IBA
- PGP1 (phosphatidylglycerolphosphate synthase 1): acts upstream of positive effect, IMP PMID:27047516
- CPFTSY (signal recognition particle receptor protein, chloroplast (FTSY)): acts upstream of or within, IMP PMID:17513500
- ABC4 (UbiA prenyltransferase family protein): acts upstream of or within, IMP PMID:15686525

Genes annotated directly: involved in, IEA (4):
- psbA (photosystem II protein D1)
- psbB (photosystem II 47 kDa protein)
- psbC (photosystem II 44 kDa protein)
- psbD (photosystem II protein D2)

GO term: photosynthetic electron transport in photosystem II
A photosynthetic electron transport chain in which electrons move from the primary electron acceptor (Quinone, Q) through a chain of electron transport molecules in the thylakoid membrane until they reach the ultimate electron acceptor of Photosystem II, which is plastocyanin (PC). The electron is then passed to the P700 chlorophyll a molecules of the reaction centre of photosystem I.
Identifier: GO:0009772
Parent terms: is a photosynthetic electron transport chain
